Relations of Homo sapiens ANKRD1 in MSigDB transcription factor motif sets, through Pathway Commons

ANKRD1 has its expression controlled by ETV4; GCM1; HOXA4; MYOG; ONECUT1; POU2F1; REPIN1; RUNX1; STAT5A; TCF3; VSX1; ZEB1.